positive regulation of apoptotic process (GO:0043065)
Mus musculus, miEAA, GO Annotations mature

microRNAs (4):
mmu-miR-200b-3p, mmu-miR-92a-3p, mmu-miR-195a-5p, mmu-miR-124-3p
